Organism: Mus musculus
Source: MSigDB 2026.2.Mm, GO biological process

Members (32):
P2rx7, Gpr87, Ptafr, Adora1, Adcy5, Acp3, Oxgr1, P2rx1, P2ry4, Adora2b, P2ry1, P2rx3, P2ry13, P2ry6, P2rx2, Necab2, Adora2a, P2rx4, Ano6, Ada, P2ry12, P2rx6, P2ry2, Gpr34, P2rx5,
Adora3, Gnai2, Gpr171, P2ry14, Hcar2, Adam17, Cntn2

Gene list: GOBP_PURINERGIC_NUCLEOTIDE_RECEPTOR_SIGNALING_PATHWAY
purinergic nucleotide receptor signaling pathway
Exact source: GO:0035590
